Gene list: usp21
Organism: Homo sapiens
Source: Harmonizome dataset GeneRIF Biological Term Annotations
Set type: biological term
Association: gene-biological term associations from literature-supported statements describing functions of genes
Measurement: association by literature curation
ubiquitin specific peptidase 21. This gene encodes a member of the C19 peptidase family, also known as family 2 of ubiquitin carboxy-terminal hydrolases. The encoded protein cleaves ubiquitin from ubiquitinated proteins for recycling in intracellular protein degradation. The encoded protein is also able to release NEDD8, a ubiquitin-like protein, from NEDD8-conjugated proteins. This gene has been referred to as USP16 and USP23 but is now known as USP21. Alternatively spliced transcript variants have been described. [provided by RefSeq, Jul 2008] (NCBI Entrez Gene Database, 27005)

Genes (6):
- USP21 (ubiquitin specific peptidase 21)
- NEDD8 (NEDD8 ubiquitin like modifier)
- GATA3 (GATA binding protein 3)
- ISG15 (ISG15 ubiquitin like modifier)
- TNF (tumor necrosis factor)
- RIPK1 (receptor interacting serine/threonine kinase 1)
